nervous system process
Macaca mulatta, Gene Ontology annotations

An organ system process carried out by any of the organs or tissues of the neurological system.

Identifier: GO:0050877
Synonyms: neurological system process; neurophysiological process
Parent terms: is a system process
Child terms with annotated genes: nervous system process involved in regulation of systemic arterial blood pressure (2); regulation of respiratory gaseous exchange by nervous system process (2); sensory perception (504); transmission of nerve impulse (30); neuronal action potential propagation (1); cognition (120); neuromuscular process (52); detection of mechanical stimulus involved in sensory perception of sound (9); chemical synaptic transmission, postsynaptic (42)
Aspect: biological process
Further genes annotated only to more specific terms: 675
Evidence codes: IBA biological aspect of ancestor; IEA electronic annotation

Genes annotated directly: involved in, IEA (28):
LOC717274, ABAT, LOC715627, CHMP4B, SVEP1, LOC106993371, ADGRV1, OR52N4, LOC100426495, WFS1, A0A5F7ZTW3, CACNA1D, LOC114672148, A0A5F7ZIF0, CHRNB2, DNAJB6, OR52M1, DDO, LOC114672145, PCSK1N, PAX6, SARM1, LOC713982, CHD7, CHRNB1,
REST, LOC713474, LOC106992372

Genes annotated directly: involved in, IBA (4):
AFF1, AFF4, AFF2, AFF3
